Organism: Homo sapiens
Source: miEAA, NPInter mature

microRNAs (1):
- hsa-miR-106a-3p

microRNA set: AC068491.1
